GO term: Bcl-2 family protein complex
Species: Macaca mulatta
Database: Gene Ontology annotations
Description: A protein complex that consists of members of the Bcl-2 family of anti- and proapoptotic regulators. Bcl-2 proteins respond to cues from various forms of intracellular stress, such as DNA damage or cytokine deprivation, and interact with opposing family members to determine whether or not the caspase proteolytic cascade should be unleashed.
Identifier: GO:0097136
Parent terms: is a protein-containing complex
Child terms with annotated genes: BAD-BCL-2 complex (2); BIM-BCL-2 complex (1); BAX complex (1); BAK complex (2); BCL-2 complex (1)
Aspect: cellular component
Evidence codes: IBA biological aspect of ancestor; IEA electronic annotation; ISS sequence or structural similarity

Genes annotated directly (2):
- BAX (BCL2 associated X, apoptosis regulator): part of, IEA; ISS
- BIK (BCL2 interacting killer): part of, IBA; IEA

Genes annotated directly: part of, IEA (4):
- BCL2 (BCL2 apoptosis regulator)
- BCL2L1 (BCL2 like 1)
- BCL2L11 (BCL2 like 11)
- MCL1 (MCL1 apoptosis regulator, BCL2 family member)

Further genes annotated to more specific terms (3):
BAD, BAK1, LOC114675515
